GO term: serine palmitoyltransferase complex
Species: Candida albicans SC5314
Database: Gene Ontology annotations
Description: A protein complex that catalyses the condensation of L-serine with palmitoyl-CoA to form 3-ketosphinganine, the sphingoid base which is the starting point for all sphingolipids. In bacteria the enzyme is a cytoplasmic homodimer, whereas in eukaryotes the enzyme is a multiprotein complex localised to the endoplasmic reticulum. The eukaryotic complex consists of catalytic components (SPTLC1, SPTLC2 and SPTLC3 in humans; LCB1 and LCB2 in S. cerevisiae) and regulatory components, which include activators (SPTSSA/SPTSSB in humans, TSC3 in S. cerevisiae) and negative regulators (ORMDL1/ORMDL2/ORMDL3 in humans, ORM1/2 in S. cerevisiae ).
Identifier: GO:0017059
Parent terms: is a palmitoyltransferase complex
Aspect: cellular component
Evidence codes: IBA biological aspect of ancestor

Genes annotated directly (2):
- LCB2 (serine C-palmitoyltransferase): part of, IBA
- ORM1 (sphingolipid homeostasis protein): part of, IBA
